E4F1 (E4F transcription factor 1)
Homo sapiens, ChEA3 tissue library, brain

Content: genes co-expressed with the factor in samples of this tissue

Co-expressed genes (300):
LL22NC03-22A12.12, IGLV2-23, CR848007.5, RP11-928F19.3, RP11-275F13.3, RBM22P3, OR2C1, ARF1P2, TRGVB, RP11-507K13.6, SNX19P3, TCAF1P1, SPEN, PRR7, GPSM1, B4GALNT4, BTBD2, SNRNP70, INTS1, ARFGAP2, ACAP3, PKD1P1, TMEM259, RP11-958N24.1, ACVR2A,
TAT, MRPS2, PRRC2A, RP11-544O24.2, CH17-385C13.2, DGCR2, GDPD3, EVL, TMEM132A, UNC13B, CIC, SBF1, SPATA31D3, RP11-167N24.3, ATN1, ZNF512B, RP11-1212A22.1, PNPLA6, CR769776.3, NUCB1, FASN, CALCOCO1, ATXN2L, MAST1, SCAF1,
ZMIZ2, OGFR, NCOR2, MAPK8IP3, LENG8, PKD1, CLCN7, NISCH, ANAPC2, PFKL, RP11-331F4.4, PRKCSH, AKAP6, PRR12, EXOSC1, PLEC, IDUA, MIB2, RELT, BRSK2, FBXW5, CLUH, SH3GLB2, DVL1, NDOR1,
IRF2BP1, GIGYF1, CTD-2313D3.1, ADGRB1, LRRC4B, ACADVL, PPP1R12C, TRIM3, FASTK, KLC2, RP11-136C24.3, TAF6, GPC1, OSBP2, USF2, MAZ, NUMA1, LRP3, KIFC2, MICAL3, GRK2, ARF1, SF3A2, WNK2, MTCH1,
PER1, DAB2IP, TFCP2, HGS, CDC37, RAB11B, TESK1, BSG, EEF2, HDAC5, LMTK3, APC2, INTS11, PRR36, CLPTM1, GSK3A, LYZL6, GRINA, PLXNB2, GPT, PCBP4, PDIA2, ZC3H7B, CCDC78, TAOK2,
NPDC1, MYO18A, CIZ1, STRN4, PODXL2, ZNF865, CACNG7, NEURL4, APLP1, ADRM1, HID1, TNRC18, SRRM2, TMEM163, ARHGEF17, ULK3, BIN1, OBSL1, U2AF2, PSAP, TUBGCP6, ADGRL1, ABCA3, PCBP2P3, FSCN1,
KCNQ2, OR51B3P, CEP170B, DMPK, USP20, FKBP8, ADGRB2, TMEM252, AGRN, PICK1, GAK, TRIM28, PLXNB1, RUSC2, PLD3, PKN1, SLC9A3, PPFIA3, MEGF8, GGT7, RTEL1-TNFRSF6B, DUX4L18, DPP7, SLC34A3, PACS2,
ATP13A2, PLEKHG5, PIP5K1C, RAI1, UPF1, EPCAM, IGSF8, TBC1D9B, NYAP1, GDI1, RP11-5A19.5, RUSF1, SLC22A17, RP11-1109M24.14, MAF1, TMEM94, RHOT2, CLIP2, ATP6V0E2, CIRBP, SYT7, LLGL1, PPP6R1, APBB1, MINK1,
RP11-193H5.2, ANXA7, ARHGAP33, ATP6AP1, PREX1, NACAD, PLCH2, WDR11, GIPC1, FAAP100, MSTO1, CTBP1, MAPK11, GNAS, ARHGDIA, INF2, ENGASE, SEZ6L2, EPN1, VPS51, RBM14, FLYWCH1, SUN2, MTSS2, PACS1,
CAMSAP3, EVI5L, MMP17, MAP2K6, SPEG, RGS11, CASKIN1, FBRS, SH2B1, RHBDL1, CAPN1, GOLPH3, RAB11FIP3, SHROOM2, EDC4, GRAMD1A, SNRPGP14, AGAP3, ZNF358, SLC38A10, CADM4, TMEM9, DOT1L, KIF1A, ATG2A,
POLR2A, TSSK5P, ADAM15, ABHD17A, PI4KAP2, SMG5, MAP2K2, DNM2, SIN3B, BAG6, ULK1, MCF2L, TSC2, CENPT, PHF1, JAG2, PPP1R3E, RHPN1, RTL8C, WAS, NPIPA1, SYNGAP1, PCSK1N, HDAC10, SGSM2,
USP5, MAPK8IP1, PPP2R5B, RELL2, SPATA20, PKD1P5, SCAP, ACTR1B, PRRT2, ZSCAN18, SNX19, PNPLA7, RPS6KA4, RIPOR1, ABCC8, GUK1, NLGN2, ARFGAP1, SEMA6B, PRKACA, MAN2A2, CTSD, SPTBN4, C15orf62, FZR1
